Organism: Xenopus laevis
Source: Alliance of Genome Resources disease annotations
Evidence codes: IEA electronic annotation

Associated genes (2):
- ndufb9.L (NADH:ubiquinone oxidoreductase subunit B9 L homeolog): implicated via orthology, IEA based on NDUFB9 (Hsa)
- ndufb9.S (NADH:ubiquinone oxidoreductase subunit B9 S homeolog): implicated via orthology, IEA based on NDUFB9 (Hsa)

Disease: nuclear type mitochondrial complex I deficiency 24
A nuclear type mitochondrial complex I deficiency that has material basis in homozygous or compound heterozygous mutation in the NDUFB9 gene on chromosome 8q24.13.
Identifier: DOID:0112079
Synonyms: MC1DN24; NDUFB9-RELATED CONDITION
Parent terms: is a autosomal recessive disease; is a nuclear type mitochondrial complex I deficiency
